# isolated growth hormone deficiency type IA

Organism: Rattus norvegicus
Source: Alliance of Genome Resources disease annotations
Evidence codes: IEA electronic annotation

An isolated growth hormone deficiency characterized by autosomal recessive inheritance of severe dwarfism with onset by 6 months of age and variable development of antibodies to growth hormone following exogenous supplementation that has material basis in null mutations in the GH1 gene on chromosome 17q23.3.

Associated genes (3):
- Ghrh (growth hormone releasing hormone): implicated via orthology, IEA based on Ghrh (Mmu)
- Gh1 (growth hormone 1): implicated via orthology, IEA based on GH1 (Hsa)
- Dna2 (DNA replication helicase/nuclease 2): implicated via orthology, IEA based on DNA2 (Hsa)

Identifier: DOID:0060873
Synonyms: ATELEIOTIC DWARFISM; IGHD1A; IGHD IA; ILLIG-type growth hormone deficiency; isolated growth hormone deficiency, autosomal recessive; Isolated growth hormone deficiency, type 1b
Parent terms: is a isolated growth hormone deficiency
